NONMMUG020618
Mus musculus, miEAA, NPInter mature

microRNAs (22):
- mmu-miR-329-3p
- mmu-miR-204-5p
- mmu-miR-181b-5p
- mmu-miR-211-5p
- mmu-miR-322-5p
- mmu-miR-92a-3p
- mmu-miR-379-5p
- mmu-miR-708-5p
- mmu-miR-335-5p
- mmu-miR-181d-5p
- mmu-miR-490-3p
- mmu-miR-7670-3p
- mmu-miR-551b-3p
- mmu-miR-411-3p
- mmu-miR-362-5p
- mmu-miR-181a-5p
- mmu-miR-1224-5p
- mmu-miR-323-3p
- mmu-miR-28a-5p
- mmu-miR-181c-5p
- mmu-miR-493-3p
- mmu-miR-544-5p
